# negative regulation of fibrinolysis

Organism: Rattus norvegicus
Source: Gene Ontology annotations
Aspect: biological process
Evidence codes: IBA biological aspect of ancestor; IDA direct assay; IEA electronic annotation; IMP mutant phenotype; ISO sequence orthology

Any process that stops, prevents, or reduces the frequency, rate or extent of fibrinolysis, an ongoing process that solubilizes fibrin, resulting in the removal of small blood clots.

Genes annotated directly (8):
- Plg (plasminogen): involved in, ISO
- Apoh (apolipoprotein H): involved in, ISO
- Serpine1 (serpin family E member 1): involved in, ISO
- Cpb2 (carboxypeptidase B2): involved in, IDA PMID:17002650
- Serpinf2 (serpin family F member 2): involved in, IMP PMID:6506034; IEA; ISO
- Thbs1 (thrombospondin 1): involved in, IEA; ISO
- Hrgl1 (histidine-rich glycoprotein like 1): acts upstream of or within, ISO | involved in, IBA
- Hrg (histidine-rich glycoprotein): acts upstream of or within, ISO | involved in, IBA

Identifier: GO:0051918
Synonyms: down regulation of fibrinolysis; down-regulation of fibrinolysis; downregulation of fibrinolysis
Parent terms: is a positive regulation of blood coagulation; is a positive regulation of response to external stimulus; is a negative regulation of biological process; is a regulation of fibrinolysis
Regulates: negatively regulates fibrinolysis
